# CNNM4

Organism: Homo sapiens
Source: miEAA, NPInter mature

microRNAs (13):
hsa-miR-24-1-5p, hsa-miR-10a-3p, hsa-miR-3148, hsa-miR-3145-3p, hsa-miR-548t-5p, hsa-miR-142-3p, hsa-miR-651-5p, hsa-miR-10b-3p, hsa-miR-548l, hsa-miR-339-3p, hsa-miR-24-2-5p, hsa-miR-5590-3p, hsa-miR-1258
